negative regulation of tumor necrosis factor-mediated signaling pathway
Gallus gallus, Gene Ontology annotations

Any process that decreases the rate or extent of the tumor necrosis factor-mediated signaling pathway. The tumor necrosis factor-mediated signaling pathway is the series of molecular signals generated as a consequence of tumor necrosis factor binding to a cell surface receptor.

Identifier: GO:0010804
Synonyms: negative regulation of TNF signaling; negative regulation of TNF-mediated signaling pathway; negative regulation of tumor necrosis factor-mediated signalling pathway
Parent terms: is a negative regulation of cytokine-mediated signaling pathway; is a regulation of tumor necrosis factor-mediated signaling pathway
Regulates: negatively regulates tumor necrosis factor-mediated signaling pathway
Aspect: biological process
Evidence codes: IEA electronic annotation

Genes annotated directly: involved in, IEA (8):
- BIRC8 (baculoviral IAP repeat containing 8)
- APOA1 (apolipoprotein AI)
- RFFL (ring finger and FYVE like domain containing E3 ubiquitin protein ligase)
- TAX1BP1 (Tax1 binding protein 1)
- GAS6 (growth arrest specific 6)
- TRAIP (TRAF interacting protein)
- CCDC3 (coiled-coil domain containing 3)
- ADIPOQ (adiponectin, C1Q and collagen domain containing)
